Cell type: OPC_36, allen brain
Species: Homo sapiens
Database: Human Reference Atlas ASCT+B tables
Located in: brain
Organ: allen brain
References: Siletti, Kimberly et al. 2022. "Transcriptomic diversity of cell types across the adult human brain." bioRxiv. https://doi.org/10.1101/2022.10.12.511898; https://doi.org/10.1101/2022.10.12.511898

Gene markers (2):
- LINC01608 (long independently transcribed non-coding RNA 1608)
- RP4-668E10.4
